angiogenesis
Sus scrofa, Gene Ontology annotations

Blood vessel formation when new vessels emerge from the proliferation of pre-existing blood vessels.

Identifier: GO:0001525
Synonyms: blood vessel formation from pre-existing blood vessels
Parent terms: is a anatomical structure formation involved in morphogenesis; part of blood vessel morphogenesis
Child terms with annotated genes: branching involved in blood vessel morphogenesis (9); sprouting angiogenesis (37); angiogenesis involved in wound healing (6); angiogenesis involved in coronary vascular morphogenesis (3); glomerular capillary formation (3)
Aspect: biological process
Evidence codes: IBA biological aspect of ancestor; IEA electronic annotation; ISS sequence or structural similarity

Genes annotated directly (7):
- ANG (angiogenin): involved in, ISS; IBA
- GPR15LG (G protein-coupled receptor 15 ligand): involved in, ISS
- IL18 (interleukin 18): involved in, IEA; ISS PMID:11466388
- LEPR (leptin receptor): involved in, IEA; ISS
- MED1 (mediator complex subunit 1): involved in, ISS; IEA
- SLC31A1 (solute carrier family 31 member 1): involved in, ISS; IEA
- VEGFA (vascular endothelial growth factor A): involved in, IEA; ISS

Genes annotated directly: involved in, IBA (18):
ACVRL1, AGGF1, AMOT, AMOTL1, AMOTL2, ANGPT1, APOLD1, COL18A1, EPHA2, ITGA2B, ITGA5, KDR, MEIS3, PDGFRB, PKNOX1, S1PR1, SOX17, TBX4

Genes annotated directly: involved in, IEA (47):
RASA1, EDNRA, NRP1, LEP, NPPC, LOC106504268, PANK2, EMCN, GDF2, ITGB1, ROBO4, ADM2, JAM3, CCN3, EPHB1, GAB1, EPHB2, NCL, GJA5, RAMP1, SERPINE1, ACKR3, HEY1, A0A5G2QHX1, MYH9,
MMRN2, EPGN, NDNF, EGF, HOXB13, EPHB3, NRP2, CD93, TGFBI, EDN2, NRCAM, HOXA3, EFNB2, PLXND1, YWHAZ, EIF2AK3, HOXA7, MINAR2, FBN1, NOX1, HOXB3, SAT1

Genes annotated directly: involved in, IBA; IEA (14):
- ANGPT2 (angiopoietin 2)
- CALCRL (calcitonin receptor like receptor)
- EPHB4 (EPH receptor B4)
- GPR15 (G protein-coupled receptor 15)
- IGFBP7 (insulin like growth factor binding protein 7)
- ITGAV (integrin subunit alpha V)
- PDCL3 (phosducin like 3)
- PTPRB (protein tyrosine phosphatase receptor type B)
- RAMP2 (receptor activity modifying protein 2)
- RASIP1 (Ras interacting protein 1)
- SCG2 (secretogranin II)
- SOX18 (SRY-box transcription factor 18)
- TEK (TEK receptor tyrosine kinase)
- TMEM201 (transmembrane protein 201)

Further genes annotated to more specific terms (42):
ADGRA2, ADTRP, CD34, CDH13, CLEC14A, COL4A1, DLL1, DLL4, E2F7, E2F8, EHD4, ENG, FLT1, FLT4, GPLD1, GREM1, HPSE, JMJD6, LOXL2, MIA3, MICALL1, NAXE, NPR2, NRARP, OTULIN,
PDGFRA, PGF, PIK3R3, PTK2B, RECK, ROBO1, RSPO3, SEMA3E, SFRP2, SLIT2, SRF, TCF21, TGFBR1, THBS1, VEGFB, VEGFC, VEGFD
